Organism: Homo sapiens
Source: Gene Ontology annotations
Aspect: molecular function
Evidence codes: IEA electronic annotation; NAS non-traceable author statement

Genes annotated directly (3):
- CHST3: enables, IEA
- GAL3ST3 (galactose-3-O-sulfotransferase 3): enables, NAS PMID:11323440
- GAL3ST4 (galactose-3-O-sulfotransferase 4): enables, NAS PMID:11333265

Further genes annotated to more specific terms (25):
- CHST1
- CHST11
- CHST12
- CHST13
- CHST14
- CHST6
- CHST7
- CHST8
- CHST9
- HS2ST1 (heparan sulfate 2-O-sulfotransferase 1)
- HS3ST1 (heparan sulfate-glucosamine 3-sulfotransferase 1)
- HS3ST2 (heparan sulfate-glucosamine 3-sulfotransferase 2)
- HS3ST3A1 (heparan sulfate-glucosamine 3-sulfotransferase 3A1)
- HS3ST3B1 (heparan sulfate-glucosamine 3-sulfotransferase 3B1)
- HS3ST4 (heparan sulfate-glucosamine 3-sulfotransferase 4)
- HS3ST5 (heparan sulfate-glucosamine 3-sulfotransferase 5)
- HS3ST6 (heparan sulfate-glucosamine 3-sulfotransferase 6)
- HS6ST1 (heparan sulfate 6-O-sulfotransferase 1)
- HS6ST2 (heparan sulfate 6-O-sulfotransferase 2)
- HS6ST3 (heparan sulfate 6-O-sulfotransferase 3)
- NDST1 (N-deacetylase and N-sulfotransferase 1)
- NDST2 (N-deacetylase and N-sulfotransferase 2)
- NDST3 (N-deacetylase and N-sulfotransferase 3)
- NDST4 (N-deacetylase and N-sulfotransferase 4)
- UST (uronyl 2-sulfotransferase)

GO term: proteoglycan sulfotransferase activity
Catalysis of the reaction: 3'-phosphoadenosine 5'-phosphosulfate + proteoglycan = adenosine 3',5'-bisphosphate + proteoglycan sulfate. A proteoglycan is a glycoprotein whose carbohydrate units are glycosaminoglycans.
Identifier: GO:0050698
Synonyms: proteoglycan sulphotransferase activity
Parent terms: is a sulfotransferase activity
Child terms with annotated genes: chondroitin sulfotransferase activity (7); heparan sulfate sulfotransferase activity (15); keratan sulfotransferase activity (3); dermatan sulfotransferase activity (6)
